Treacher-Collins syndrome
Homo sapiens, Orphanet rare diseases and associated genes

A rare genetic mandibulofacial dysostosis characterized by bilateral symmetrical oto-mandibular dysplasia including underdeveloped cheekbones (malar hypoplasia), a very small low jaw (micrognathia) and downward-slanting palpebral fissures, coloboma of the lower eyelids, microtia, hearing loss and without abnormalities of the extremities. Intelligence is normal.

Identifier: ORPHA:861
Parent terms: is a Syndromic eyelid coloboma; is a Syndromic outer canthal malposition; is a Rare disorder with ptosis; is a Mandibulofacial dysostosis; is a Branchial arch or oral-acral syndrome; is a Pierre Robin syndrome associated with branchial archs anomalies; is a Multiple congenital anomalies/dysmorphic syndrome without intellectual disability; is a Rare syndromic genetic deafness; is a Syndromic genetic disorder with strabismus; is a Genetic multiple congenital anomalies/dysmorphic syndrome without intellectual disability; is a Genetic branchial arch or oral-acral syndrome; is a Syndromic disorder with strabismus

Associated genes (4):
- POLR1B (RNA polymerase I subunit B): disease-causing germline mutation(s), PMID:25790162
- POLR1C (RNA polymerase I and III subunit C): disease-causing germline mutation(s), PMID:20301704
- TCOF1 (treacle ribosome biogenesis factor 1): disease-causing germline mutation(s), PMID:20301704
- POLR1D (RNA polymerase I and III subunit D): disease-causing germline mutation(s), PMID:20301704
